Organism: Xenopus tropicalis
Source: Alliance of Genome Resources disease annotations
Evidence codes: IEA electronic annotation

Associated genes (1):
- tp53 (tumor protein p53): implicated via orthology, IEA based on TP53 (Hsa), Trp53 (Mmu)

Disease: Li-Fraumeni syndrome 1
A Li-Fraumeni syndrome that has material basis in heterozygous mutation in the TP53 gene on chromosome 17p13.1.
Identifier: DOID:0111503
Synonyms: LFS1
Parent terms: is a Li-Fraumeni syndrome
